Organism: Homo sapiens
Source: Harmonizome dataset PID Pathways
Set type: pathway
Association: protein-pathway associations from curated pathways
Measurement: association by literature curation

Genes (11):
RAN, PIAS1, PIAS2, UBE2I, SUMO1, HDAC4, RANGAP1, HDAC1, MDM2, RANBP2, XPO1

Gene list: Sumoylation by RanBP2 regulates transcriptional repression
Link: http://public.ndexbio.org/#/network/f70a59a5-6195-11e5-8ac5-06603eb7f303
